Organism: Homo sapiens
Source: Rat Genome Database disease ontology annotations (part 1 of 3)
Further genes annotated only to more specific terms: 594
Evidence codes: EXP inferred from experiment; IAGP association of genotype and phenotype; IDA direct assay; IEP expression pattern; ISO sequence orthology; ISS sequence or structural similarity

Genes annotated directly (969):
- PHKG2 (phosphorylase kinase catalytic subunit gamma 2): IAGP from ClinVar PMID:25741868
- AP2S1: IAGP from ClinVar PMID:25741868
- ABCA4: IAGP from ClinVar; IAGP from ClinVar PMID:10958761
- CACNA2D2: IAGP from ClinVar PMID:25741868; IAGP from ClinVar PMID:28492532; ISS from MouseDO
- COQ4: IAGP from ClinVar PMID:25658047
- KCNH1: EXP from CTD PMID:25420144; IAGP from ClinVar PMID:23020937; IAGP from ClinVar PMID:25741868; 1 more
- NHEJ1: IAGP from ClinVar PMID:28492532
- SLC25A22: IAGP from ClinVar PMID:28492532
- FBXL4: IAGP from ClinVar PMID:25741868
- WFS1: IAGP from ClinVar PMID:12955714; IAGP from ClinVar PMID:22662265; IAGP from ClinVar PMID:25741868; 1 more
- KCTD7: IAGP from ClinVar; IAGP from ClinVar PMID:22606975; IAGP from ClinVar PMID:25741868; 1 more
- GYS1 (glycogen synthase 1): IAGP from ClinVar PMID:28492532
- SCN9A: IAGP from ClinVar PMID:25741868; IAGP from ClinVar PMID:28492532
- PLEC: IAGP from ClinVar PMID:25741868
- ABAT: ISO PMID:21935729; ISO PMID:2753001 | treatment, ISO PMID:20109543
- NAV3: IAGP from ClinVar PMID:25741868
- IRF2BPL: IAGP from ClinVar; IAGP from ClinVar PMID:25741868
- SIRT1: IEP PMID:23644113
- CYFIP2: IAGP from ClinVar PMID:21107423; IAGP from ClinVar PMID:25741868
- ERCC2: IAGP from ClinVar PMID:11335038
- LAMA2: IAGP from ClinVar PMID:18700894; IAGP from ClinVar PMID:25741868
- CRELD1: IAGP from ClinVar PMID:25741868
- SRPX2: IAGP from ClinVar PMID:25741868
- DPAGT1: IAGP from ClinVar PMID:22742743
- CPAP: IAGP from ClinVar PMID:15793586
- AP4M1: IAGP from ClinVar PMID:24700674
- DDX17: IAGP from ClinVar PMID:25741868
- NAXE: IAGP from ClinVar PMID:25741868
- MRPL44: IAGP from ClinVar PMID:28492532
- EFTUD2: IAGP from ClinVar; IAGP from ClinVar PMID:25741868
- CSNK2B: IAGP from ClinVar; IAGP from ClinVar PMID:25741868; IAGP from ClinVar PMID:34740143
- NF2: IAGP from ClinVar PMID:12566519; ISO PMID:16468657
- POLG: EXP from CTD PMID:18716558; IAGP from ClinVar; IAGP from ClinVar PMID:11431686; 10 more
- TBX1: IAGP from ClinVar; IAGP from ClinVar PMID:26467025; IAGP PMID:32110744
- KCNJ10: IAGP from ClinVar PMID:19289823; IAGP from ClinVar PMID:21458570; IAGP from ClinVar PMID:24378235; 1 more
- PPP2R1A: IAGP from ClinVar PMID:25741868; IAGP from ClinVar PMID:28492532
- SPG7: IAGP from ClinVar PMID:16534102
- MPO: IAGP from ClinVar PMID:15108282
- PPP2R5D: IAGP from ClinVar; IAGP from ClinVar PMID:19344873; IAGP from ClinVar PMID:25741868
- CERT1 (ceramide transporter 1): EXP from CTD PMID:29942082; IAGP from ClinVar PMID:25741868
- B9D2: IAGP from ClinVar PMID:28492532
- FCSK: IAGP from ClinVar PMID:25741868
- SHANK3: IAGP from ClinVar; IAGP from ClinVar PMID:23758743; IAGP from ClinVar PMID:25188300; 1 more
- ATP6V1A: IAGP from ClinVar PMID:25741868; IAGP from ClinVar PMID:29668857
- KIF7: IAGP from ClinVar PMID:25741868
- ATP5PO: IAGP from ClinVar PMID:25741868
- PAK1 (p21 (RAC1) activated kinase 1): IAGP from ClinVar PMID:25741868
- GUCY2D: IAGP from ClinVar PMID:10951519
- OPHN1: IAGP from ClinVar; IAGP from ClinVar PMID:25741868
- POLR3B: IAGP from ClinVar; IAGP from ClinVar PMID:25741868
- XPO1 (exportin 1): IAGP from ClinVar PMID:25741868
- ACP5: IAGP from ClinVar PMID:28492532
- DNAJC5: IAGP from ClinVar PMID:25741868
- CLN6: IAGP from ClinVar PMID:19201763
- PTCHD1: IAGP from ClinVar PMID:25741868
- ATP9A: IAGP from ClinVar PMID:25741868
- KAT6B (lysine acetyltransferase 6B): IAGP from ClinVar PMID:22077973; IAGP from ClinVar PMID:25741868; IAGP from ClinVar PMID:28492532
- TECPR2: IAGP from ClinVar PMID:25741868
- TLK2: IAGP from ClinVar; IAGP from ClinVar PMID:28492532
- TERT: IAGP from ClinVar PMID:28492532
- STARD9: IAGP from ClinVar PMID:25741868
- DENND5A: IAGP from ClinVar PMID:28492532
- TSC2: EXP from CTD PMID:21062901; IAGP from ClinVar PMID:10205261; IAGP from ClinVar PMID:17576681; 6 more
- TYR: IAGP from ClinVar PMID:16907708
- DEAF1: IAGP from ClinVar; IAGP from ClinVar PMID:25741868; IAGP from ClinVar PMID:28492532
- GLUD1: IAGP from ClinVar PMID:10636977
- ARFGEF1: IAGP from ClinVar PMID:25741868
- EXT2: IAGP from ClinVar PMID:25741868
- NRXN1: IAGP from ClinVar; IAGP from ClinVar PMID:25741868
- KCNH5: IAGP from ClinVar PMID:28492532
- GPI: IAGP from ClinVar PMID:25741868
- ALDH4A1: IAGP from ClinVar PMID:25741868
- SDHD (succinate dehydrogenase complex subunit D): IAGP from ClinVar PMID:25741868
- RARS2: IAGP from ClinVar PMID:24047924
- GRIA3: IAGP from ClinVar; IAGP from ClinVar PMID:20716669; IAGP from ClinVar PMID:25741868; 1 more
- KCNA3: IAGP from ClinVar PMID:25741868
- DYNC1H1: IAGP from ClinVar; IAGP from ClinVar PMID:18466635; IAGP from ClinVar PMID:21076407; 3 more
- PPP2R5C: IAGP from ClinVar PMID:25741868
- EPM2A: IAGP from ClinVar PMID:25741868
- HIKESHI: IAGP from ClinVar PMID:25741868
- EFHC1: IAGP from ClinVar; IAGP from ClinVar PMID:15258581; IAGP from ClinVar PMID:25741868; 1 more
- RPS2: IAGP from ClinVar PMID:28492532
- CHAMP1: IAGP from ClinVar; IAGP from ClinVar PMID:25741868
- USP9X (ubiquitin specific peptidase 9 X-linked): IAGP from ClinVar; IAGP from ClinVar PMID:25741868
- LYN: IAGP from ClinVar PMID:28492532
- SPARCL1: EXP from CTD PMID:18488994
- MMP9: IEP PMID:23182966
- ALDH18A1: IAGP from ClinVar PMID:25077174; IAGP from ClinVar PMID:25741868; IAGP from ClinVar PMID:28492532
- ACAT1: IAGP from ClinVar PMID:25741868
- MBOAT7: IAGP from ClinVar; IAGP from ClinVar PMID:25741868
- ALG13 (ALG13 UDP-N-acetylglucosaminyltransferase subunit): EXP from CTD PMID:29942082; IAGP from ClinVar; IAGP from ClinVar PMID:25741868; 1 more
- GAPDH: ISO PMID:30143487
- CRADD: IAGP from ClinVar PMID:25741868
- ECHS1: IAGP from ClinVar PMID:25741868
- CHEK2: IAGP from ClinVar PMID:10617473
- SPEN: IAGP from ClinVar PMID:25741868
- HEXA: IAGP from ClinVar; IAGP from ClinVar PMID:10083731; IAGP from ClinVar PMID:1833974; 2 more
- MT-TE: IAGP from ClinVar PMID:25741868
- LAMA1: IAGP from ClinVar PMID:25741868
- RNU5B-1 (RNA, U5B small nuclear 1): IAGP from ClinVar PMID:25741868
- UBE2A: IAGP from ClinVar; IAGP from ClinVar PMID:25741868
- SOX5: IAGP from ClinVar PMID:25741868
- MAP2K2 (mitogen-activated protein kinase kinase 2): IAGP from ClinVar PMID:22753777; IAGP from ClinVar PMID:24033266
- SPG11: IAGP from ClinVar PMID:25741868
- SLC25A13: IAGP from ClinVar PMID:11153906
- NDUFB3: IAGP from ClinVar PMID:25741868
- RNASEH2B: IAGP from ClinVar PMID:16845400
- ASAH1: IAGP from ClinVar PMID:25741868
- GABRA2: IAGP from ClinVar PMID:25741868
- COL1A2: IAGP from ClinVar PMID:11288717; IAGP from ClinVar PMID:25741868
- FOS: EXP from CTD PMID:15973680; ISO PMID:25466986 | treatment, ISO PMID:29478811; ISO PMID:37598353
- SLC1A1: EXP from CTD PMID:12151515
- TXNRD1: EXP from CTD PMID:19499324
- UPF3B: IAGP from ClinVar PMID:16199547
- KCNQ3: IAGP from ClinVar; IAGP from ClinVar PMID:25278462; IAGP from ClinVar PMID:25741868; 1 more
- AP4S1: IAGP from ClinVar PMID:16199547
- SETD1B: IAGP from ClinVar; IAGP from ClinVar PMID:25741868
- ALG14: IAGP from ClinVar PMID:25741868
- GK: IAGP from ClinVar PMID:25741868
- ATP7A: IAGP from ClinVar PMID:18414213
- PENK: ISO PMID:7898641
- SLC4A10: EXP from CTD PMID:18165320
- PPP5C: IAGP from ClinVar PMID:35361529
- NECAP1: IAGP from ClinVar PMID:25741868
- RAC3: IAGP from ClinVar PMID:25741868
- ADARB1: ISO PMID:10894545
- BRAF: IAGP from ClinVar PMID:11313766; IAGP from ClinVar PMID:15035987; IAGP from ClinVar PMID:16439621; 3 more
- FAR1: IAGP from ClinVar PMID:25741868
- KIF1A: IAGP from ClinVar; IAGP from ClinVar PMID:25265257; IAGP from ClinVar PMID:25741868; 1 more
- MYCBP2: IAGP from ClinVar PMID:25741868; IAGP from ClinVar PMID:36200388
- WDR45: EXP from CTD PMID:29942082; IAGP from ClinVar; IAGP from ClinVar PMID:23176820; 1 more
- PTS: IAGP from ClinVar PMID:17576681; IAGP from ClinVar PMID:25741868
- SIK1: IAGP from ClinVar PMID:25741868; IAGP from ClinVar PMID:28492532
- SLC39A8: IAGP from ClinVar PMID:25741868
- TMC1: IAGP from ClinVar PMID:24033266
- MED17: IAGP from ClinVar PMID:25741868
- ERN1: EXP from CTD PMID:19558813
- IDH2: IAGP from ClinVar PMID:20171147
- NRAS: IAGP from ClinVar PMID:25741868
- STAT1: IAGP from ClinVar PMID:28492532
- RUSC2: IAGP from ClinVar PMID:25741868
- COASY: IAGP from ClinVar PMID:17576681
- KCNQ2: EXP from CTD PMID:16464983; IAGP from ClinVar; IAGP from ClinVar PMID:11690625; 11 more
- SYNJ1: IAGP from ClinVar PMID:28492532
- CEP290: IAGP from ClinVar PMID:25741868; IAGP from ClinVar PMID:28492532
- AIRE: IAGP from ClinVar PMID:18682433
- GDNF: IDA PMID:19162016
- PPP3CA: IAGP from ClinVar; IAGP from ClinVar PMID:25741868
- NDUFAF8: IAGP from ClinVar PMID:25741868
- MAST3: IAGP from ClinVar PMID:25741868
- CDC42: IAGP from ClinVar PMID:25741868
- HTR7: ISO PMID:17485199
- GRM8 (glutamate metabotropic receptor 8): ISO PMID:17940877
- DCX: IAGP from ClinVar; IAGP from ClinVar PMID:11175293; IAGP from ClinVar PMID:17111359; 1 more | onset, ISO PMID:20164125
- COQ8A: IAGP from ClinVar PMID:18414213
- MAFB: IAGP from ClinVar PMID:22387013
- RYR1: IAGP from ClinVar PMID:11575529; IAGP from ClinVar PMID:23558838; IAGP from ClinVar PMID:25658027; 2 more
- DCHS1 (dachsous cadherin-related 1): IAGP from ClinVar; IAGP from ClinVar PMID:25741868
- STAG2 (STAG2 cohesin complex component): IAGP from ClinVar; IAGP from ClinVar PMID:25741868; IAGP from ClinVar PMID:28492532
- GRIN1: IAGP from ClinVar PMID:24088041; IAGP from ClinVar PMID:25741868; IAGP from ClinVar PMID:27164704
- GPX1: EXP from CTD PMID:19499324
- ACTB (actin beta): IAGP from ClinVar; IAGP from ClinVar PMID:25741868
- MT-TV: IAGP from ClinVar PMID:28027978
- CBL: IAGP from ClinVar PMID:25741868
- RYR2 (ryanodine receptor 2): IAGP from ClinVar PMID:25741868
- LRSAM1: IAGP from ClinVar PMID:25741868
- GABRA5: IAGP from ClinVar PMID:25741868
- MIPEP: IAGP from ClinVar PMID:25741868
- STX7: IAGP from ClinVar PMID:26395554
- CFTR: IAGP from ClinVar PMID:11732487; IAGP from ClinVar PMID:12007216; IAGP from ClinVar PMID:12955726; 1 more
- CLCN4: IAGP from ClinVar; IAGP from ClinVar PMID:25741868
- GRIN2D: IAGP from ClinVar; IAGP from ClinVar PMID:25741868
- DNM1: EXP from CTD PMID:29942082; IAGP from ClinVar; IAGP from ClinVar PMID:25262651; 1 more
- PRMT7: IAGP from ClinVar; IAGP from ClinVar PMID:25741868
- TNXB: IAGP from ClinVar PMID:25741868
- ACADM: IAGP from ClinVar PMID:11346377
- SRCAP: IAGP from ClinVar; IAGP from ClinVar PMID:25741868
- CC2D2A: IAGP from ClinVar PMID:16199547; IAGP from ClinVar PMID:18950740; IAGP from ClinVar PMID:25741868
- NDUFV1: IAGP from ClinVar PMID:23631824
- HTRA1: IAGP from ClinVar PMID:19387015
- SLC19A3: IAGP from ClinVar PMID:25741868
- NPC1 (NPC intracellular cholesterol transporter 1): IAGP from ClinVar PMID:14970192; IAGP from ClinVar PMID:28492532
- AKT3: IAGP from ClinVar; IAGP from ClinVar PMID:25741868
- ALDH3A2: IAGP from ClinVar PMID:10577908
- NTRK2: IAGP from ClinVar; IAGP from ClinVar PMID:25741868; ISO PMID:20445044 | treatment, ISO PMID:29408225
- TMPRSS3: IAGP from ClinVar PMID:11907649
- RELN: IAGP from ClinVar; IAGP from ClinVar PMID:25741868; IAGP from ClinVar PMID:28492532
- KDM4B (lysine demethylase 4B): IAGP from ClinVar PMID:33232677
- ABCG8: IAGP from ClinVar PMID:11099417
- MYH7: IAGP from ClinVar PMID:10862102
- LMF1: IAGP from ClinVar PMID:28492532
- SNCB: IAGP from ClinVar PMID:15365127
- CHRNA7: IAGP from ClinVar PMID:20506139
- SLC12A2: EXP from CTD PMID:18550034; IAGP from ClinVar PMID:25741868
- GNAQ: IAGP from ClinVar PMID:23656586
- KCNJ1: IAGP from ClinVar PMID:10611379
- SLC12A5: EXP from CTD PMID:12000122; ISS from MouseDO
- CTSD: IAGP from ClinVar PMID:28492532
- NOTCH1: IAGP from ClinVar; IAGP from ClinVar PMID:25741868
- VPS33B (VPS33B late endosome and lysosome associated): IAGP from ClinVar PMID:15052268
- TRPM4: IAGP from ClinVar PMID:21887725; IAGP from ClinVar PMID:25741868
- SP9: IAGP from ClinVar PMID:25741868
- LGI2: ISO from OMIA PMID:17552452
- POMP: IAGP from ClinVar PMID:25741868
- COA8: IAGP from ClinVar PMID:25175347
- WAC: IAGP from ClinVar PMID:23033978; IAGP from ClinVar PMID:25741868
- VARS1: IAGP from ClinVar PMID:25741868
- WDR37: IAGP from ClinVar; IAGP from ClinVar PMID:25741868; IAGP from ClinVar PMID:31327510
- HNRNPU: EXP from CTD PMID:29942082; IAGP from ClinVar; IAGP from ClinVar PMID:22678713; 1 more
- TP53RK: IAGP from ClinVar PMID:25741868
- NIPA2: IAGP from ClinVar PMID:22367439
- CNTN2: IAGP from ClinVar; IAGP from ClinVar PMID:17576681
- SLC25A19: IAGP from ClinVar PMID:25741868
- SPART: IAGP from ClinVar PMID:18413476
- MSH6: IAGP from ClinVar PMID:15483016
- DENND5B: IAGP from ClinVar PMID:25741868
- SMPD4: IAGP from ClinVar PMID:25741868
- PCDH19: EXP from CTD PMID:18469813; IAGP from ClinVar; IAGP from ClinVar PMID:19214208; 5 more
- GALNS: IAGP from ClinVar PMID:25741868
- RAF1: IAGP from ClinVar PMID:28492532
- GLUL: ISO PMID:21935729
- SCN8A: EXP from CTD PMID:23708187; IAGP from ClinVar; IAGP from ClinVar PMID:18414213; 6 more
- SOX11: IAGP from ClinVar PMID:25741868
- PNPT1 (polyribonucleotide nucleotidyltransferase 1): IAGP from ClinVar PMID:24088041; IAGP from ClinVar PMID:25741868
- MYH14: IAGP from ClinVar PMID:25741868
- PGAP2: IAGP from ClinVar PMID:25741868
- CR2: IAGP from ClinVar PMID:28492532
- CACNA1E: IAGP from ClinVar; IAGP from ClinVar PMID:22495309; IAGP from ClinVar PMID:25741868
- HCFC1: IAGP from ClinVar; IAGP from ClinVar PMID:24011988; IAGP from ClinVar PMID:28492532
- LAMC3: IAGP from ClinVar PMID:25741868; IAGP from ClinVar PMID:28492532
- ZFYVE26: IAGP from ClinVar PMID:18394578
- SEMA6B: IAGP from ClinVar PMID:25741868
- WWOX: IAGP from ClinVar; IAGP from ClinVar PMID:16199547; IAGP from ClinVar PMID:25741868; 4 more
- TBP: IAGP from ClinVar PMID:25741868
- RET: IAGP from ClinVar PMID:24336963
- TSC1: EXP from CTD PMID:12112044; IAGP from ClinVar PMID:10227394; IAGP from ClinVar PMID:25741868
- CHL1: IAGP from ClinVar PMID:25741868
- SLC22A5: IAGP from ClinVar PMID:11001791
- ALB: EXP from CTD PMID:15356194
- NEDD4L: IAGP from ClinVar PMID:25741868; IAGP from ClinVar PMID:28492532
- AFG3L2: IAGP from ClinVar; IAGP from ClinVar PMID:25741868
- LMBRD1: IAGP from ClinVar PMID:25047945
- SMC1A: EXP from CTD PMID:29942082; IAGP from ClinVar; IAGP from ClinVar PMID:17273969; 1 more
- AFG2A: IAGP from ClinVar; IAGP from ClinVar PMID:25741868; IAGP from ClinVar PMID:28492532
- PEX26: IAGP from ClinVar PMID:12851857
- TCF4: IAGP from ClinVar; IAGP from ClinVar PMID:24126932; IAGP from ClinVar PMID:25741868; 1 more
- GRM1: EXP from CTD PMID:19853022
- ADCY5: IAGP from ClinVar PMID:28492532
- IL1B: ISO PMID:28303499
- MTR: IAGP from ClinVar PMID:12068375; IAGP from ClinVar PMID:25741868
- DLG3: IAGP from ClinVar; IAGP from ClinVar PMID:25741868
- ANK3: IAGP from ClinVar PMID:25741868
- PDHX: IAGP from ClinVar PMID:28492532
- CACNA1H: IAGP from ClinVar PMID:15048902; IAGP from ClinVar PMID:25741868
- NBEA: IAGP from ClinVar; IAGP from ClinVar PMID:25741868; IAGP from ClinVar PMID:30269351
- GLB1: IAGP from ClinVar PMID:16314480
- VARS2: IAGP from ClinVar; IAGP from ClinVar PMID:12345; IAGP from ClinVar PMID:25741868
- FRMPD4: IAGP from ClinVar; IAGP from ClinVar PMID:25741868
- KCNQ5: IAGP from ClinVar PMID:25741868; IAGP from ClinVar PMID:28492532
- GRIPAP1: IAGP from ClinVar PMID:25741868
- AFF3: IAGP from ClinVar PMID:25741868
- GATAD2B: IAGP from ClinVar; IAGP from ClinVar PMID:25741868; IAGP from ClinVar PMID:28492532
- SLC30A9: IAGP from ClinVar; IAGP from ClinVar PMID:25741868
- SYN1 (synapsin I): IAGP from ClinVar PMID:25741868
- FGG: IAGP from ClinVar PMID:18549327
- DDX3X (DEAD-box helicase 3 X-linked): EXP from CTD PMID:29942082; IAGP from ClinVar PMID:22722829; IAGP from ClinVar PMID:25741868
- KCNC2: IAGP from ClinVar PMID:25741868 | susceptibility, ISO PMID:11124984
- KIF11: IAGP from ClinVar PMID:25741868
- POMC: EXP from CTD PMID:20708863; IAGP from ClinVar PMID:25741868; IAGP from ClinVar PMID:28492532
- G6PD: IAGP from ClinVar PMID:11499668
- HCN1: EXP from CTD PMID:12890777; IAGP from ClinVar; IAGP from ClinVar PMID:25741868; 1 more
- ACAD8: IAGP from ClinVar PMID:16857760
- GABRB3: EXP from CTD PMID:15878204; IAGP from ClinVar PMID:23934111; IAGP from ClinVar PMID:24909990; 2 more
- SOS1: IAGP from ClinVar PMID:17143285; IAGP from ClinVar PMID:25741868
- CCDC186: IAGP from ClinVar PMID:33259146
- CNOT9: IAGP from ClinVar PMID:25741868
- BMPR1A: IAGP from ClinVar PMID:25741868
- WDR62: IAGP from ClinVar PMID:28492532
- TBL1XR1: IAGP from ClinVar PMID:28492532
- FAM177A1: IAGP from ClinVar PMID:25741868
- HSD17B10: IAGP from ClinVar PMID:28492532
- TCF20: IAGP from ClinVar PMID:25741868
- SLC16A2: IAGP from ClinVar PMID:20083155; IAGP from ClinVar PMID:25741868
- PTCH1 (patched 1): IAGP from ClinVar PMID:19557015
- NARS2: IAGP from ClinVar; IAGP from ClinVar PMID:25741868; IAGP from ClinVar PMID:28492532
- PROKR2: IAGP from ClinVar PMID:17054399; IAGP from ClinVar PMID:20022991
- ASXL1: IAGP from ClinVar; IAGP from ClinVar PMID:16412590; IAGP from ClinVar PMID:25741868
- NF1: IAGP from ClinVar; IAGP from ClinVar PMID:10336779; IAGP from ClinVar PMID:10678181; 3 more
- GRIN2B: EXP from CTD PMID:16407536; IAGP from ClinVar; IAGP from ClinVar PMID:25741868; 2 more
- CHD7 (chromodomain helicase DNA binding protein 7): IAGP from ClinVar PMID:16169932; IAGP from ClinVar PMID:25741868
- PRDM16: IAGP from ClinVar PMID:28492532
- ATPAF2: IAGP from ClinVar; IAGP from ClinVar PMID:16199547
- MAP2K1 (mitogen-activated protein kinase kinase 1): IAGP from ClinVar PMID:25741868
- IER3IP1: IAGP from ClinVar PMID:25741868
- KCNC1: IAGP from ClinVar; IAGP from ClinVar PMID:25741868
- CACNA1S: IAGP from ClinVar PMID:25741868
- ATP6V0C: IAGP from ClinVar PMID:25741868
- GLI2: IAGP from ClinVar; IAGP from ClinVar PMID:25741868; IAGP from ClinVar PMID:28492532
- GRN: IAGP from ClinVar PMID:16862116
- PAFAH1B1: IAGP from ClinVar; IAGP from ClinVar PMID:10441340; IAGP from ClinVar PMID:11115846; 2 more
- MORC2: IAGP from ClinVar PMID:25741868
- SLCO1A2: ISO from CTD PMID:19570321
- KAT6A: IAGP from ClinVar PMID:25741868
- SLC5A6: IAGP from ClinVar PMID:25741868
- ATP1A2: IAGP from ClinVar PMID:15159495; IAGP from ClinVar PMID:16088919; IAGP from ClinVar PMID:16538223; 5 more
- H1-4: IAGP from ClinVar PMID:23945933; IAGP from ClinVar PMID:25741868
- SCNN1B: IAGP from ClinVar PMID:25741868
- MLC1: IAGP from ClinVar PMID:25741868
- DNAH14: IAGP from ClinVar PMID:25741868
- SCN11A: IAGP from ClinVar PMID:25741868
- TRPM6: IAGP from ClinVar PMID:25741868
- MIR125A: treatment, ISO PMID:31490757
- TUBB4A: IAGP from ClinVar PMID:22791712; IAGP from ClinVar PMID:25741868
- KIF5A (kinesin family member 5A): ISO PMID:23217743
- CORO1A: IAGP from ClinVar PMID:28492532
- GPHN: IAGP from ClinVar PMID:25741868
- ADRA2A: EXP from CTD PMID:17341653
- MFSD8: IAGP from ClinVar PMID:25741868
- NPY2R (neuropeptide Y receptor Y2): EXP from CTD PMID:8868293
- CHRNA1: IAGP from ClinVar; IAGP from ClinVar PMID:28492532
- PSPH: IAGP from ClinVar; IAGP from ClinVar PMID:14673469
- SPTBN1: IAGP from ClinVar PMID:25741868
- DONSON: IAGP from ClinVar PMID:25741868
- ADGRG1: IAGP from ClinVar PMID:15044805; IAGP from ClinVar PMID:18414213; IAGP from ClinVar PMID:25741868
- CHD2: EXP from CTD PMID:23708187; IAGP from ClinVar; IAGP from ClinVar PMID:15988005; 3 more
- PIK3CA: IAGP from ClinVar; IAGP from ClinVar PMID:15016963; IAGP from ClinVar PMID:18829572; 1 more
- PEX5: IAGP from ClinVar PMID:25741868; IAGP from ClinVar PMID:26220973
- BARD1: IAGP from ClinVar PMID:24033266
- CCDC88C: IAGP from ClinVar; IAGP from ClinVar PMID:18414213; IAGP from ClinVar PMID:25062847; 1 more
- APC2: IAGP from ClinVar PMID:28492532
- GCK: IAGP from ClinVar PMID:11942313
- ASTN2: IAGP from ClinVar PMID:25741868

Disease: epilepsy
A brain disease that is characterized by the occurrance of at least two unprovoked seizures resulting from a persistent epileptogenic abnormality of the brain that is able to spontaneously generate paroxysmal activity and typically manifested by sudden brief episodes of altered or diminished consciousness, involuntary movements, or convulsions.
Identifier: DOID:1826
Synonyms: aura; auras; awakening epilepsy; convulsions; cryptogenic epilepsies; cryptogenic epilepsy
Parent terms: is a brain disease
Child terms with annotated genes: Borjeson-Forssman-Lehmann syndrome (1); electroclinical syndrome (446); Baraitser-Winter syndrome (2); salt and pepper syndrome (7); Pitt-Hopkins syndrome (4); MEHMO syndrome (1); syndromic X-linked intellectual disability Hedera type (2); Christianson syndrome (9); autosomal dominant intellectual developmental disorder 60 with seizures (2); neurodevelopmental disorder with hypotonia, stereotypic hand movements, and impaired language (2); stress-induced childhood-onset neurodegeneration with variable ataxia and seizures (1); neurodevelopmental disorder with language delay and seizures (1); polyhydramnios, megalencephaly, and symptomatic epilepsy (1); neurodevelopmental disorder with hypotonia and speech delay (1); neurodevelopmental disorder with hypotonia, language delay, and skeletal defects with or without seizures (2); Halperin-Birk syndrome (1); neurodevelopmental disorder with seizures and gingival overgrowth (1); neurodevelopmental disorder with seizures, hypotonia, and variable spasticity (1); cerebellar atrophy, developmental delay, and seizures (1); cerebellar atrophy with seizures and variable developmental delay (2); neurodevelopmental disorder with ataxia and brain abnormalities (1); neurodevelopmental disorder with seizures and joint laxity (1); microcephaly, epilepsy, and diabetes syndrome (3); autosomal recessive spinocerebellar ataxia 12 (1); developmental delay and seizures with or without movement abnormalities (2); microcephaly, growth deficiency, seizures, and brain malformations (1); complex cortical dysplasia with other brain malformations 15 (1); neurodevelopmental disorder with regression, abnormal movements, loss of speech, and seizures (1); intellectual developmental disorder with autistic features and language delay, with or without seizures (1); branched-chain keto acid dehydrogenase kinase deficiency (1); pyridoxamine 5'-phosphate oxidase deficiency (1); Kohlschutter-Tonz syndrome (1); KINSSHIP syndrome (1); visual epilepsy (164); status epilepticus (212); generalized epilepsy (279); focal epilepsy (246); NEURODEVELOPMENTAL DISORDER WITH MICROCEPHALY, SEIZURES, AND NEONATAL CHOLESTASIS (1); Neurodevelopmental Disorder with Seizures and Speech and Walking Impairment (1); Intellectual Developmental Disorder with Dysmorphic Facies, Seizures, and Distal Limb Anomalies (1); Neurodevelopmental Disorder with Microcephaly, Epilepsy, and Hypomyelination (1); Hyperglycinemia, Lactic Acidosis, and Seizures (2); Intellectual Developmental Disorder with Seizures and Language Delay (1); Neurodevelopmental Disorder with Seizures and Brain Abnormalities (1); Wittwer Syndrome (2); NEURODEVELOPMENTAL DISORDER WITH ABSENT LANGUAGE AND VARIABLE SEIZURES (1); Neurodevelopmental Disorder with Seizures and Nonepileptic Hyperkinetic Movements (1); NEURODEVELOPMENTAL DISORDER WITH NONSPECIFIC BRAIN ABNORMALITIES AND WITH OR WITHOUT SEIZURES (2); ONYCHODYSTROPHY, OSTEODYSTROPHY, IMPAIRED INTELLECTUAL DEVELOPMENT, AND SEIZURES SYNDROME (1); Stomatin-Deficient Cryohydrocytosis with Mental Retardation, Seizures, Cataracts, and Massive Hepatosplenomegaly (1); POIRIER-BIENVENU NEURODEVELOPMENTAL SYNDROME (2); Progressive Microcephaly with Seizures and Cerebral and Cerebellar Atrophy (1); HYPOMAGNESEMIA, SEIZURES, AND INTELLECTUAL DISABILITY (2); NEURODEVELOPMENTAL DISORDER WITH SEIZURES, SPASTICITY, AND COMPLETE OR PARTIAL AGENESIS OF THE CORPUS CALLOSUM (1); NEURODEVELOPMENTAL DISORDER WITH DYSTONIA AND SEIZURES (1); Myopathy, Epilepsy, and Progressive Cerebral Atrophy (1); NEURODEVELOPMENTAL DISORDER WITH HYPERKINETIC MOVEMENTS, SEIZURES, AND STRUCTURAL BRAIN ABNORMALITIES (1); Alcohol Withdrawal Seizures (6); Neurodevelopmental Disorder with Epilepsy, Cataracts, Feeding Difficulties, and Delayed Brain Myelination (1); neurodevelopmental disorder with hearing loss, seizures, and brain abnormalities (1)
